# septin ring assembly

Organism: Nakaseomyces glabratus CBS 138
Source: Gene Ontology annotations
Aspect: biological process
Evidence codes: IEA electronic annotation

The aggregation, arrangement and bonding together of septins and associated proteins to form an organized structure resembling a ring at the cell cortex.

Genes annotated directly (1):
- CAGL0F00275g: acts upstream of or within, IEA

Identifier: GO:0000921
Parent terms: is a septin ring organization; is a protein-containing complex assembly; is a membraneless organelle assembly
